TRAF2 and NCK interacting kinase (TNIK)
Therapeutic Target Database, literature-reported target

Gene: TNIK
Synonyms: TRAF2 and NCK-interacting protein kinase; KIAA0551
EC number: EC 2.7.11.1
Function: Serine/threonine kinase that acts as an essential activator of the Wnt signaling pathway. Recruited to promoters of Wnt target genes and required to activate their expression. May act by phosphorylating TCF4/TCF7L2. Appears to act upstream of the JUN N-terminal pathway. May play a role in the response to environmental stress. Part of a signaling complex composed of NEDD4, RAP2A and TNIK which regulates neuronal dendrite extension and arborization during development. More generally, it may play a role in cytoskeletal rearrangements and regulate cell spreading. Phosphorylates SMAD1 on Thr-322.

Drugs by highest clinical status
Investigative: PMID23232060C5 (inhibitor)
